Gene set: PMC9338531-13046 2022 2445 MOESM18 ESM.xlsx-AASE AGSMKN KD-GeneID AR
Species: Homo sapiens
Database: Enrichr library Rummagene transcription factors
Study: PMC9338531
Set type: gene sets mined from supplementary tables of open-access papers
Resource: https://rummagene.com/

Genes (43):
- ANKRD11 (ankyrin repeat domain 11)
- ARRDC1 (arrestin domain containing 1)
- ATXN3 (ataxin 3)
- COQ8B (coenzyme Q8B)
- CREB1 (cAMP responsive element binding protein 1)
- CUL7 (cullin 7)
- DDX41 (DEAD-box helicase 41)
- DGCR8 (DGCR8 microprocessor complex subunit)
- DHRS1 (dehydrogenase/reductase 1)
- DMPK (DM1 protein kinase)
- DNAAF2 (dynein axonemal assembly factor 2)
- EPB41 (erythrocyte membrane protein band 4.1)
- GALNT6 (polypeptide N-acetylgalactosaminyltransferase 6)
- GPANK1 (G-patch domain and ankyrin repeats 1)
- IMMT (inner membrane mitochondrial protein)
- IQCB1 (IQ motif containing B1)
- JMJD8 (jumonji domain containing 8)
- LYPLA1 (lysophospholipase 1)
- METTL17 (methyltransferase like 17)
- NCOR1 (nuclear receptor corepressor 1)
- NR2C1 (nuclear receptor subfamily 2 group C member 1)
- NUBP1 (NUBP iron-sulfur cluster assembly factor 1, cytosolic)
- NUP54 (nucleoporin 54)
- NUP85 (nucleoporin 85)
- PML (PML nuclear body scaffold)
- PUM1 (pumilio RNA binding family member 1)
- RBBP8 (RB binding protein 8, endonuclease)
- SEC16A (SEC16 homolog A, endoplasmic reticulum export factor)
- SIRT7 (sirtuin 7)
- SLTM (SAFB like transcription modulator)
- SNX4 (sorting nexin 4)
- SPIN1 (spindlin 1)
- STIL (STIL centriolar assembly protein)
- TAF1 (TATA-box binding protein associated factor 1)
- TAF1L (TATA-box binding protein associated factor 1 like)
- TBC1D9B (TBC1 domain family member 9B)
- TMEM230 (transmembrane protein 230)
- TOMM40L (translocase of outer mitochondrial membrane 40 like)
- TPRA1 (transmembrane protein adipocyte associated 1)
- VHL (von Hippel-Lindau tumor suppressor)
- XPNPEP1 (X-prolyl aminopeptidase 1)
- ZDHHC20 (zDHHC palmitoyltransferase 20)
- ZNF426 (zinc finger protein 426)
